centrosome localization (GO:0051642)
Homo sapiens, miEAA, GO Annotations indirect mature

microRNAs (343):
hsa-let-7a-5p, hsa-let-7b-5p, hsa-let-7e-5p, hsa-let-7g-5p, hsa-miR-1-3p, hsa-miR-100-5p, hsa-miR-101-3p, hsa-miR-103a-3p, hsa-miR-105-5p, hsa-miR-106a-5p, hsa-miR-106b-3p, hsa-miR-106b-5p, hsa-miR-107, hsa-miR-1183, hsa-miR-1200, hsa-miR-1203, hsa-miR-1226-3p, hsa-miR-1228-3p, hsa-miR-1233-5p, hsa-miR-124-3p, hsa-miR-125a-5p, hsa-miR-125b-5p, hsa-miR-1273h-5p, hsa-miR-128-3p, hsa-miR-1289,
hsa-miR-1296-5p, hsa-miR-1301-3p, hsa-miR-130a-3p, hsa-miR-130b-3p, hsa-miR-1324, hsa-miR-138-2-3p, hsa-miR-141-3p, hsa-miR-142-3p, hsa-miR-144-3p, hsa-miR-1470, hsa-miR-148b-3p, hsa-miR-149-3p, hsa-miR-151a-3p, hsa-miR-155-5p, hsa-miR-15a-5p, hsa-miR-15b-5p, hsa-miR-16-5p, hsa-miR-17-5p, hsa-miR-181a-5p, hsa-miR-181b-5p, hsa-miR-181c-5p, hsa-miR-181d-5p, hsa-miR-186-5p, hsa-miR-18a-3p, hsa-miR-191-5p,
hsa-miR-1910-5p, hsa-miR-192-5p, hsa-miR-193b-3p, hsa-miR-194-5p, hsa-miR-195-5p, hsa-miR-19b-3p, hsa-miR-200a-3p, hsa-miR-203a-3p, hsa-miR-205-3p, hsa-miR-2053, hsa-miR-2054, hsa-miR-20a-5p, hsa-miR-20b-5p, hsa-miR-21-5p, hsa-miR-2114-5p, hsa-miR-215-5p, hsa-miR-216a-5p, hsa-miR-222-3p, hsa-miR-222-5p, hsa-miR-25-3p, hsa-miR-26b-5p, hsa-miR-27a-3p, hsa-miR-2861, hsa-miR-296-3p, hsa-miR-301a-3p,
hsa-miR-301b-3p, hsa-miR-302a-3p, hsa-miR-302b-3p, hsa-miR-302c-3p, hsa-miR-302d-3p, hsa-miR-302e, hsa-miR-3074-5p, hsa-miR-30a-3p, hsa-miR-30a-5p, hsa-miR-30b-3p, hsa-miR-30b-5p, hsa-miR-30c-1-3p, hsa-miR-30c-2-3p, hsa-miR-30c-5p, hsa-miR-30d-3p, hsa-miR-30d-5p, hsa-miR-30e-3p, hsa-miR-30e-5p, hsa-miR-3117-5p, hsa-miR-3121-3p, hsa-miR-3122, hsa-miR-3124-3p, hsa-miR-3133, hsa-miR-3136-5p, hsa-miR-3140-5p,
hsa-miR-3147, hsa-miR-3150b-3p, hsa-miR-3160-3p, hsa-miR-3162-3p, hsa-miR-3190-5p, hsa-miR-3196, hsa-miR-3197, hsa-miR-32-3p, hsa-miR-32-5p, hsa-miR-330-5p, hsa-miR-335-5p, hsa-miR-339-5p, hsa-miR-33a-3p, hsa-miR-34a-5p, hsa-miR-3609, hsa-miR-3617-5p, hsa-miR-3622a-3p, hsa-miR-3622b-3p, hsa-miR-363-3p, hsa-miR-3657, hsa-miR-3659, hsa-miR-3660, hsa-miR-3666, hsa-miR-367-3p, hsa-miR-3675-3p,
hsa-miR-3689a-3p, hsa-miR-3689b-3p, hsa-miR-3689c, hsa-miR-371a-5p, hsa-miR-371b-5p, hsa-miR-372-3p, hsa-miR-372-5p, hsa-miR-373-3p, hsa-miR-373-5p, hsa-miR-374c-3p, hsa-miR-374c-5p, hsa-miR-375-3p, hsa-miR-376a-5p, hsa-miR-378a-3p, hsa-miR-378a-5p, hsa-miR-3913-5p, hsa-miR-3926, hsa-miR-3944-5p, hsa-miR-3945, hsa-miR-3973, hsa-miR-421, hsa-miR-423-3p, hsa-miR-423-5p, hsa-miR-424-5p, hsa-miR-4253,
hsa-miR-4255, hsa-miR-4263, hsa-miR-4275, hsa-miR-4282, hsa-miR-4286, hsa-miR-4295, hsa-miR-4300, hsa-miR-4310, hsa-miR-4311, hsa-miR-4324, hsa-miR-4325, hsa-miR-4329, hsa-miR-4425, hsa-miR-4432, hsa-miR-4433a-3p, hsa-miR-4433b-3p, hsa-miR-4439, hsa-miR-4486, hsa-miR-4487, hsa-miR-4496, hsa-miR-4501, hsa-miR-4504, hsa-miR-4505, hsa-miR-450a-1-3p, hsa-miR-4512,
hsa-miR-4517, hsa-miR-451b, hsa-miR-4524a-3p, hsa-miR-4524a-5p, hsa-miR-4524b-5p, hsa-miR-454-3p, hsa-miR-455-3p, hsa-miR-4649-3p, hsa-miR-4649-5p, hsa-miR-4658, hsa-miR-4667-3p, hsa-miR-4669, hsa-miR-4671-3p, hsa-miR-4696, hsa-miR-4700-3p, hsa-miR-4719, hsa-miR-4728-5p, hsa-miR-4744, hsa-miR-4747-5p, hsa-miR-4768-3p, hsa-miR-4778-3p, hsa-miR-4784, hsa-miR-4786-5p, hsa-miR-4793-3p, hsa-miR-4796-3p,
hsa-miR-484, hsa-miR-485-5p, hsa-miR-497-5p, hsa-miR-5003-5p, hsa-miR-5004-5p, hsa-miR-503-5p, hsa-miR-505-3p, hsa-miR-508-5p, hsa-miR-510-5p, hsa-miR-511-3p, hsa-miR-512-5p, hsa-miR-5196-5p, hsa-miR-5197-3p, hsa-miR-519a-3p, hsa-miR-519b-3p, hsa-miR-519c-3p, hsa-miR-519d-3p, hsa-miR-520a-3p, hsa-miR-520b-3p, hsa-miR-520c-3p, hsa-miR-520d-3p, hsa-miR-520e-3p, hsa-miR-520f-5p, hsa-miR-520g-3p, hsa-miR-520h,
hsa-miR-526b-3p, hsa-miR-539-5p, hsa-miR-542-3p, hsa-miR-543, hsa-miR-545-5p, hsa-miR-548ag, hsa-miR-548ah-5p, hsa-miR-548ai, hsa-miR-548av-3p, hsa-miR-548az-5p, hsa-miR-548b-3p, hsa-miR-548ba, hsa-miR-548c-3p, hsa-miR-548g-3p, hsa-miR-548s, hsa-miR-548t-5p, hsa-miR-548u, hsa-miR-548v, hsa-miR-551b-5p, hsa-miR-5581-3p, hsa-miR-5591-5p, hsa-miR-5684, hsa-miR-5690, hsa-miR-570-5p, hsa-miR-5700,
hsa-miR-574-5p, hsa-miR-576-5p, hsa-miR-5787, hsa-miR-593-5p, hsa-miR-6073, hsa-miR-6075, hsa-miR-6090, hsa-miR-6124, hsa-miR-6125, hsa-miR-615-3p, hsa-miR-616-5p, hsa-miR-628-5p, hsa-miR-633, hsa-miR-641, hsa-miR-642a-3p, hsa-miR-642b-3p, hsa-miR-646, hsa-miR-6501-3p, hsa-miR-6502-3p, hsa-miR-6507-3p, hsa-miR-6512-3p, hsa-miR-6513-5p, hsa-miR-652-3p, hsa-miR-655-3p, hsa-miR-661,
hsa-miR-665, hsa-miR-6720-5p, hsa-miR-6722-5p, hsa-miR-6726-5p, hsa-miR-6729-5p, hsa-miR-6730-3p, hsa-miR-6746-3p, hsa-miR-6765-5p, hsa-miR-6771-3p, hsa-miR-6777-3p, hsa-miR-6778-5p, hsa-miR-6779-5p, hsa-miR-6780a-5p, hsa-miR-6785-5p, hsa-miR-6786-5p, hsa-miR-6788-5p, hsa-miR-6790-5p, hsa-miR-6795-3p, hsa-miR-6799-5p, hsa-miR-6804-3p, hsa-miR-6808-3p, hsa-miR-6826-3p, hsa-miR-6827-5p, hsa-miR-6828-5p, hsa-miR-6838-5p,
hsa-miR-6840-3p, hsa-miR-6849-3p, hsa-miR-6862-5p, hsa-miR-6872-3p, hsa-miR-6883-5p, hsa-miR-6884-5p, hsa-miR-6887-3p, hsa-miR-6895-5p, hsa-miR-7-5p, hsa-miR-708-5p, hsa-miR-7106-3p, hsa-miR-7106-5p, hsa-miR-7152-5p, hsa-miR-7154-3p, hsa-miR-7157-5p, hsa-miR-7160-3p, hsa-miR-7160-5p, hsa-miR-7161-5p, hsa-miR-7162-3p, hsa-miR-744-5p, hsa-miR-758-3p, hsa-miR-765, hsa-miR-766-3p, hsa-miR-769-5p, hsa-miR-7703,
hsa-miR-7844-5p, hsa-miR-7852-3p, hsa-miR-7853-5p, hsa-miR-8087, hsa-miR-877-5p, hsa-miR-887-5p, hsa-miR-892a, hsa-miR-9-5p, hsa-miR-920, hsa-miR-922, hsa-miR-92a-3p, hsa-miR-92b-3p, hsa-miR-92b-5p, hsa-miR-93-5p, hsa-miR-939-3p, hsa-miR-939-5p, hsa-miR-943, hsa-miR-99a-5p
